Organism: Canis lupus familiaris
Source: Gene Ontology annotations
Aspect: molecular function
Evidence codes: IEA electronic annotation

Genes annotated directly (1):
- IDUA (alpha-L-iduronidase): enables, IEA

GO term: xylan 1,4-beta-xylosidase activity
Catalysis of the hydrolysis of (1->4)-beta-D-xylans so as to remove successive D-xylose residues from the non-reducing termini.
Identifier: GO:0009044
Parent terms: is a xylanase activity
